Organism: Homo sapiens
Source: PathWhiz, Enrichment Map gene sets

Genes (47):
- SLC29A1 (solute carrier family 29 member 1 (Augustine blood group))
- RRM2 (ribonucleotide reductase regulatory subunit M2)
- ADSL (adenylosuccinate lyase)
- SLC29A2 (solute carrier family 29 member 2)
- PDE10A (phosphodiesterase 10A)
- ADA (adenosine deaminase)
- DGUOK (deoxyguanosine kinase)
- PFAS (phosphoribosylformylglycinamidine synthase)
- IMPDH1 (inosine monophosphate dehydrogenase 1)
- GDA (guanine deaminase)
- PDE4D (phosphodiesterase 4D)
- XDH (xanthine dehydrogenase)
- GMPS (guanosine monophosphate synthase)
- ENTPD8 (ectonucleoside triphosphate diphosphohydrolase 8)
- ABCC4 (ATP binding cassette subfamily C member 4 (PEL blood group))
- PAICS (phosphoribosylaminoimidazole carboxylase and phosphoribosylaminoimidazolesuccinocarboxamide synthase)
- ENTPD5 (ectonucleoside triphosphate diphosphohydrolase 5)
- NT5C2 (5'-nucleotidase, cytosolic II)
- APRT (adenine phosphoribosyltransferase)
- RAC1 (Rac family small GTPase 1)
- GUCY1B1 (guanylate cyclase 1 soluble subunit beta 1)
- PRPS1L1 (phosphoribosyl pyrophosphate synthetase 1 like 1)
- NME6 (NME/NM23 nucleoside diphosphate kinase 6)
- AMPD1 (adenosine monophosphate deaminase 1)
- TPMT (thiopurine S-methyltransferase)
- ADCY2 (adenylate cyclase 2)
- AOX1 (aldehyde oxidase 1)
- GART (phosphoribosylglycinamide formyltransferase, phosphoribosylglycinamide synthetase, phosphoribosylaminoimidazole synthetase)
- ATAD1 (ATPase family AAA domain containing 1)
- AK1 (adenylate kinase 1)
- GMPR (guanosine monophosphate reductase)
- SLC28A2 (solute carrier family 28 member 2)
- RRM1 (ribonucleotide reductase catalytic subunit M1)
- ADK (adenosine kinase)
- ADSS2 (adenylosuccinate synthase 2)
- ABCC5 (ATP binding cassette subfamily C member 5)
- PNP (purine nucleoside phosphorylase)
- PPAT (phosphoribosyl pyrophosphate amidotransferase)
- NUDT5 (nudix hydrolase 5)
- SLC28A3 (solute carrier family 28 member 3)
- ATIC (5-aminoimidazole-4-carboxamide ribonucleotide formyltransferase/IMP cyclohydrolase)
- NUDT2 (nudix hydrolase 2)
- TXN (thioredoxin)
- GUCY1A2 (guanylate cyclase 1 soluble subunit alpha 2)
- GUK1 (guanylate kinase 1)
- ITPA (inosine triphosphatase)
- HPRT1 (hypoxanthine phosphoribosyltransferase 1)

Pathway: Mercaptopurine Action Pathway
Identifier: PW000267
